Organism: Homo sapiens
Source: miEAA, miRTarBase mature

microRNAs (9):
hsa-miR-130b-5p, hsa-miR-142-3p, hsa-miR-155-5p, hsa-miR-26b-5p, hsa-miR-4255, hsa-miR-4762-5p, hsa-miR-642b-5p, hsa-miR-6513-3p, hsa-miR-744-5p

microRNA set: SECISBP2
